Set: suclg1
Species: Homo sapiens
Database: Harmonizome dataset GeneRIF Biological Term Annotations
Description: succinate-CoA ligase, alpha subunit. This gene encodes the alpha subunit of the heterodimeric enzyme succinate coenzyme A ligase. This enzyme is targeted to the mitochondria and catalyzes the conversion of succinyl CoA and ADP or GDP to succinate and ATP or GTP. Mutations in this gene are the cause of the metabolic disorder fatal infantile lactic acidosis and mitochondrial DNA depletion. [provided by RefSeq, Feb 2010] (NCBI Entrez Gene Database, 8802)
Set type: biological term
Association: gene-biological term associations from literature-supported statements describing functions of genes
Measurement: association by literature curation

Genes (2):
- SUCLA2 (succinate-CoA ligase ADP-forming subunit beta)
- SUCLG1 (succinate-CoA ligase GDP/ADP-forming subunit alpha)
